Mycobacterium tuberculosis H37Rv: curated Gene Ontology annotations (part 3 of 12)
Source: UniProt-GOA
Evidence codes: EXP inferred from experiment; HDA high-throughput direct assay; HEP high-throughput expression pattern; IC inferred by curator; IDA direct assay; IEP expression pattern; IGC genomic context; IGI genetic interaction; IMP mutant phenotype; IPI physical interaction; ISS sequence or structural similarity; NAS non-traceable author statement; TAS traceable author statement

cobalt ion binding (molecular function, GO:0050897)
- corA (Magnesium transport protein CorA): enables, IDA PMID:19346249
- glnA1: enables, IDA PMID:7937767
- Rv1692 (D-glycerol 3-phosphate phosphatase): enables, IDA PMID:23801751
- cysQ: enables, IDA PMID:18454554
- ideR: enables, IDA PMID:7591059; enables, IDA PMID:11053439; enables, IDA PMID:15456786
- map (Methionine aminopeptidase 2): enables, IDA PMID:19712663
- pknJ (Serine/threonine-protein kinase PknJ): enables, IDA PMID:20520732
- dxr: enables, IDA PMID:15065882

coenzyme A binding (molecular function, GO:0120225)
- glcB (Malate synthase G): enables, IDA PMID:16877713

coenzyme F420 binding (molecular function, GO:0070967)
- Rv1155: enables, IDA PMID:25644473
- ddn (Deazaflavin-dependent nitroreductase): enables, IMP PMID:16387854
- Rv2074 (F420H(2)-dependent biliverdin reductase): enables, IDA PMID:27364382
- fgd1 (F420-dependent glucose-6-phosphate dehydrogenase): enables, IDA PMID:18434308

coenzyme F420H2:quinone oxidoreductase activity (molecular function, GO:0052755)
- ddn: enables, EXP PMID:23240649
- Rv1261c (F420H(2)-dependent quinone reductase Rv1261c): enables, EXP PMID:23240649
- Rv3178 (Putative F420H(2)-dependent quinone reductase Rv3178): enables, ISS
- Rv1558 (F420H(2)-dependent quinone reductase Rv1558): enables, EXP PMID:23240649

collagen binding (molecular function, GO:0005518)
- glcB: NOT enables, IDA PMID:16677310

copper ion binding (molecular function, GO:0005507)
- mymT (Metallothionein): enables, IDA PMID:18724363
- aroB: enables, IDA PMID:20978656
- csoR: enables, IDA PMID:17143269

copper ion sensor activity (molecular function, GO:0097077)
- csoR: enables, IDA PMID:19928961

cutinase activity (molecular function, GO:0050525)
- cut3 (Probable carboxylesterase Culp3): NOT enables, IDA PMID:19225166
- cut6: NOT enables, IDA PMID:19225166
- cut5b (Probable carboxylesterase Culp7): NOT enables, IDA PMID:19225166
- cut7: NOT enables, IDA PMID:19225166
- cut1 (Probable carboxylesterase Culp5): NOT enables, IDA PMID:19225166
- cut2 (Probable carboxylesterase Culp2): NOT enables, IDA PMID:19225166
- cut4: NOT enables, IDA PMID:19225166

cyclase activity (molecular function, GO:0009975)
- cyp121: enables, IDA PMID:19416919

cyclic-guanylate-specific phosphodiesterase activity (molecular function, GO:0071111)
- Rv1357c (Uncharacterized protein Rv1357c): enables, IDA PMID:21151497
- Rv1354c (Uncharacterized protein Rv1354c): enables, IDA PMID:21151497

cyclopropane-fatty-acyl-phospholipid synthase activity (molecular function, GO:0008825)
- pcaA (Cyclopropane mycolic acid synthase 3): enables, IMP PMID:10882107
- cmaA1 (Cyclopropane mycolic acid synthase 1): enables, IDA PMID:7592990
- mmaA2 (Cyclopropane mycolic acid synthase MmaA2): enables, EXP PMID:12502719; enables, IMP PMID:20472794
- cmaA2 (Cyclopropane mycolic acid synthase 2): enables, IDA PMID:7592990; enables, IDA PMID:11092877; enables, IDA PMID:19477414

cystathionine gamma-lyase activity (molecular function, GO:0004123)
- metB (Cystathionine gamma-synthase): enables, IDA PMID:15576367

cystathionine gamma-synthase activity (molecular function, GO:0003962)
- metB: enables, IDA PMID:15576367

cysteine desulfurase activity (molecular function, GO:0031071)
- iscS (IscS-like cysteine desulfurase): enables, IDA PMID:17609386; enables, EXP PMID:24548275

cysteine synthase activity (molecular function, GO:0004124)
- cysK1 (O-acetylserine sulfhydrylase): enables, IDA PMID:17567578
- cysK2: enables, TAS

cysteine-glucosaminylinositol ligase activity (molecular function, GO:0035446)
- mshC (L-cysteine:1D-myo-inositol 2-amino-2-deoxy-alpha-D-glucopyranoside ligase): enables, IDA PMID:12033919

cysteine-tRNA ligase activity (molecular function, GO:0004817)
- mshC: NOT enables, IDA PMID:12033919

cytidine deaminase activity (molecular function, GO:0004126)
- cdd (Cytidine deaminase): enables, IDA PMID:20035876

cytokinin riboside 5'-monophosphate phosphoribohydrolase activity (molecular function, GO:0102682)
- log (Cytokinin riboside 5'-monophosphate phosphoribohydrolase): enables, EXP PMID:25728768

dATP binding (molecular function, GO:0032564)
- coaE: enables, IDA PMID:19876400
- uvrD1: enables, IDA PMID:17158674

dCTP deaminase (dUMP-forming) activity (molecular function, GO:0033973)
- dcd (dCTP deaminase, dUMP-forming): enables, IDA PMID:18163414; enables, EXP PMID:18164314

dGTP binding (molecular function, GO:0032567)
- adoK: enables, IDA PMID:14594827

dTDP-4-dehydrorhamnose 3,5-epimerase activity (molecular function, GO:0008830)
- rmlC (dTDP-4-dehydrorhamnose 3,5-epimerase): enables, IDA PMID:10217500; enables, IDA PMID:19969466; enables, IGI with UniProtKB:A0QSK5 PMID:16472764

dTDP-4-dehydrorhamnose reductase activity (molecular function, GO:0008831)
- rmlD (dTDP-4-dehydrorhamnose reductase): enables, IDA PMID:10521660; enables, IDA PMID:19969466; enables, ISS

dTDP-glucose 4,6-dehydratase activity (molecular function, GO:0008460)
- rmlB: enables, IDA PMID:11302803; enables, IDA PMID:19969466; enables, ISS

dTMP kinase activity (molecular function, GO:0004798)
- tmk: enables, IDA PMID:11369858

dUTP diphosphatase activity (molecular function, GO:0004170)
- dcd: enables, IDA PMID:18163414
- dut (Deoxyuridine 5'-triphosphate nucleotidohydrolase): enables, IDA PMID:15276840

damaged DNA binding (molecular function, GO:0003684)
- hupB: enables, IDA PMID:20824060

decanoate-CoA ligase activity (molecular function, GO:0102391)
- fadD6 (Medium/long-chain-fatty-acid--CoA ligase FadD6): enables, EXP PMID:15984864
- fadD19 (Medium/long-chain-fatty-acid--CoA/3-oxocholest-4-en-26-oate--CoA ligase): enables, EXP PMID:15984864

dephospho-CoA kinase activity (molecular function, GO:0004140)
- coaE: enables, IDA PMID:19876400; enables, EXP PMID:21264299

dethiobiotin synthase activity (molecular function, GO:0004141)
- bioD: enables, IDA PMID:20565114

diacylglycerol O-acyltransferase activity (molecular function, GO:0004144)
- tgs2 (Probable diacyglycerol O-acyltransferase tgs2): enables, IDA PMID:15262939; enables, IDA PMID:16938377
- tgs4 (Probable diacyglycerol O-acyltransferase Tgs4): enables, IDA PMID:15262939; enables, IDA PMID:16938377
- Rv3087 (Putative diacyglycerol O-acyltransferase Rv3087): enables, EXP PMID:15262939
- Rv1425 (Putative diacyglycerol O-acyltransferase Rv1425): enables, ISS
- Rv3480c (Putative diacyglycerol O-acyltransferase Rv3480c): enables, EXP PMID:15262939
- tgs1 (Probable diacyglycerol O-acyltransferase tgs1): enables, IDA PMID:15262939; enables, IDA PMID:16938377; enables, IDA PMID:16946266
- tgs3 (Probable diacyglycerol O-acyltransferase tgs3): enables, IDA PMID:15262939; enables, IDA PMID:16938377
- Rv3371 (Putative diacyglycerol O-acyltransferase Rv3371): enables, EXP PMID:15262939
- Rv0895 (Putative diacyglycerol O-acyltransferase Rv0895): enables, ISS
- Rv3740c (Putative diacyglycerol O-acyltransferase Rv3740c): enables, EXP PMID:15262939
- Rv0221 (Putative diacyglycerol O-acyltransferase Rv0221): enables, EXP PMID:15262939
- Rv2285 (Putative diacyglycerol O-acyltransferase Rv2285): enables, IDA PMID:15262939
- Rv1760 (Putative diacyglycerol O-acyltransferase Rv1760): enables, IDA PMID:15262939
- Rv2484c (Putative diacyglycerol O-acyltransferase Rv2484c): enables, ISS

diacylglycerol binding (molecular function, GO:0019992)
- mmpL3: enables, ISS

diaminopimelate decarboxylase activity (molecular function, GO:0008836)
- lysA (Diaminopimelate decarboxylase): enables, IDA PMID:8440471

diaminopimelate epimerase activity (molecular function, GO:0008837)
- dapF (Diaminopimelate epimerase): enables, IDA PMID:16907737; enables, IDA PMID:18269631

diglucosylglycerate octanoyltransferase activity (molecular function, GO:0016414)
- octT (Diglucosylglycerate octanoyltransferase): enables, ISS; enables, ISS PMID:26324178

diguanylate cyclase activity (molecular function, GO:0052621)
- Rv1354c: enables, IDA PMID:21151497

dihydrofolate reductase activity (molecular function, GO:0004146)
- folA: enables, IDA PMID:15019741

dihydrofolate synthase activity (molecular function, GO:0008841)
- folC (Dihydrofolate synthase/folylpolyglutamate synthase): enables, EXP PMID:24366731; enables, EXP PMID:23118010

dihydrolipoyl dehydrogenase (NADH) activity (molecular function, GO:0004148)
- dlaT (Dihydrolipoyllysine-residue acetyltransferase component of pyruvate dehydrogenase complex): enables, IDA PMID:11799204
- lpdC: enables, IDA PMID:16045627; enables, IDA PMID:11560483; enables, IDA PMID:12590611

dihydrolipoyllysine-residue succinyltransferase activity (molecular function, GO:0004149)
- kgd: enables, EXP PMID:21867916

dihydroneopterin aldolase activity (molecular function, GO:0004150)
- folB (Dihydroneopterin aldolase): enables, EXP PMID:24855650; enables, EXP PMID:23150985; enables, EXP PMID:15876368

dihydropteroate synthase activity (molecular function, GO:0004156)
- folP2 (Inactive dihydropteroate synthase 2): NOT enables, IDA PMID:18680522
- folP1 (Dihydropteroate synthase): enables, IDA PMID:10542185; enables, EXP PMID:23779105; enables, EXP PMID:23118010

dihydroxy-acid dehydratase activity (molecular function, GO:0004160)
- ilvD (Dihydroxy-acid dehydratase): enables, IDA PMID:20864475; enables, EXP PMID:31315931

dimethylallyltranstransferase activity (molecular function, GO:0004161)
- grcC2 (Dimethylallyltranstransferase): enables, EXP PMID:21237161; enables, EXP PMID:30301210
- idsA2: enables, EXP PMID:32495977
- Rv3398c: enables, IDA PMID:15060088

dimethylargininase activity (molecular function, GO:0016403)
- Rv2323c (N(G),N(G)-dimethylarginine dimethylaminohydrolase): enables, IDA PMID:10510241

disulfide oxidoreductase activity (molecular function, GO:0015036)
- trxA (Thioredoxin domain-containing protein): enables, IDA PMID:14871480; enables, TAS
- tpx (Thiol peroxidase): enables, IDA PMID:19737561
- dlaT: enables, TAS
- ahpD (Alkyl hydroperoxide reductase AhpD): enables, IDA PMID:11799204; enables, IDA PMID:14871480
- lpdC: enables, IDA PMID:11799204

ditrans,polycis-undecaprenyl-diphosphate synthase [(2E,6E)-farnesyl-diphosphate specific] activity (molecular function, GO:0008834)
- uppS: enables, IDA PMID:10816587

dolichyl-phosphate beta-D-mannosyltransferase activity (molecular function, GO:0004582)
- ppm1 (Bifunctional apolipoprotein N-acyltransferase/polyprenol monophosphomannose synthase): enables, IDA PMID:11931640

double-stranded DNA binding (molecular function, GO:0003690)
- nei2: enables, IDA PMID:20031487
- nth: enables, IDA PMID:20031487
- nei1: enables, IDA PMID:20031487
- hupB: enables, IDA PMID:20824060
- mku (Non-homologous end joining protein Ku): enables, IDA PMID:12215643
- fpg1: enables, IDA PMID:20031487

double-stranded RNA-specific ribonuclease activity (molecular function, GO:0032296)
- Rv2228c: enables, IDA PMID:20363939

efflux transmembrane transporter activity (molecular function, GO:0015562)
- Rv2688c (Fluoroquinolones export ATP-binding protein Rv2688c): enables, IMP PMID:15273144
- Rv2686c (Fluoroquinolones export permease protein Rv2686c): enables, IMP PMID:15273144
- Rv1410c (Triacylglyceride transporter Rv1410c): enables, IDA PMID:11181364
- Rv1634 (Probable multidrug-efflux transporter Rv1634): enables, IMP PMID:12520088
- RVBD_0194 (Multidrug efflux ATP-binding/permease protein Rv0194): enables, IMP PMID:18458127
- iniA (Isoniazid-induced protein IniA): enables, IMP PMID:15752203
- Rv2687c (Fluoroquinolones export permease protein Rv2687c): enables, IMP PMID:15273144
- mmr (Multidrug resistance protein Mmr): enables, IMP PMID:9811672
- tap (Multidrug efflux pump Tap): enables, IMP PMID:9811639; enables, IMP PMID:12520088

electron transfer activity (molecular function, GO:0009055)
- trxA: enables, IDA PMID:7591163
- Rv0688: enables, IDA PMID:15863094
- Rv3230c: enables, IDA PMID:17087501; enables, IDA PMID:19760663

endonuclease activity (molecular function, GO:0004519)
- ndkA (Nucleoside diphosphate kinase): NOT enables, IDA PMID:15380104
- relE (Toxin RelE): enables, IDA PMID:19114484
- fpg2: enables, IDA PMID:15380104
- relK (Toxin RelK): enables, IDA PMID:19114484
- Rv1461 (Iron-sulfur cluster assembly SufBD family protein Rv1461): enables, IDA PMID:11880421
- relG (Toxin RelG): enables, IDA PMID:19114484

endopeptidase activity (molecular function, GO:0004175)
- prcB (Proteasome subunit beta): contributes to, IDA PMID:20203624
- prcA (Proteasome subunit alpha): contributes to, IDA PMID:20203624
- rip1 (Zinc metalloprotease Rip1): enables, IDA (has input UniProtKB:P9WGT7) PMID:19496931

enoyl-CoA hydratase activity (molecular function, GO:0004300)
- htdZ: enables, IDA PMID:16963641

enoyl-[acyl-carrier-protein] reductase (NADH) activity (molecular function, GO:0004318)
- inhA: enables, IDA PMID:7599116

enoyl-[acyl-carrier-protein] reductase (NADPH) activity (molecular function, GO:0141148)
- mbtN (Acyl-[acyl-carrier-protein] dehydrogenase MbtN): enables, IDA PMID:16461464

enzyme activator activity (molecular function, GO:0008047)
- Rv1211: enables, IDA PMID:19639701

enzyme inhibitor activity (molecular function, GO:0004857)
- mazF4 (Endoribonuclease MazF4): enables, IDA (has input UniProtKB:P9WG49) PMID:20724443

epoxide hydrolase activity (molecular function, GO:0004301)
- ephA (Epoxide hydrolase A): enables, ISS
- ephG: enables, IDA PMID:16051262
- ephB (Epoxide hydrolase B): enables, ISS
- ephH (Epoxide hydrolase EphH): enables, EXP PMID:36777032

exopolyphosphatase activity (molecular function, GO:0004309)
- ppx1 (Exopolyphosphatase 1): enables, EXP PMID:22880033
- ppx2 (Exopolyphosphatase 2): enables, ISS

fatty acid binding (molecular function, GO:0005504)
- inhA: enables, IDA PMID:10336454
- lipV: enables, IDA PMID:24234750
- Rv2212: enables, IDA PMID:16925585

fatty acid transmembrane transporter activity (molecular function, GO:0015245)
- mmpL7 (Phthiocerol dimycocerosate exporter MmpL7): enables, TAS

fatty acyl-CoA hydrolase activity (molecular function, GO:0047617)
- cut6: enables, IDA PMID:19169353
- mbtK: enables, IDA PMID:12715873
- fcoT: enables, IDA PMID:17524985
- tesA: enables, EXP PMID:31388991

fatty-acyl-CoA binding (molecular function, GO:0000062)
- fabH: enables, IDA PMID:15713483

fatty-acyl-CoA synthase activity (molecular function, GO:0004321)
- fadD28: enables, IDA PMID:9098059
- fadD13 (Long-chain-fatty-acid--CoA ligase FadD13): enables, IDA PMID:20027301

ferredoxin-NAD+ reductase activity (molecular function, GO:0008860)
- Rv0688: enables, IDA PMID:15863094
- fprA: enables, IDA PMID:12614197

ferredoxin-NADP+ reductase activity (molecular function, GO:0004324)
- fprA: enables, IDA PMID:12071965

ferric iron binding (molecular function, GO:0008199)
- Rv0805: enables, IDA PMID:17059828
- hupB: enables, IDA PMID:21698192

ferrous iron binding (molecular function, GO:0008198)
- pncA (Nicotinamidase/pyrazinamidase): enables, IDA PMID:18201201
- ideR: enables, IDA PMID:15456786
- egtB (Hercynine oxygenase): enables, ISS

ferroxidase activity (molecular function, GO:0004322)
- bfrB (Bacterioferritin BfrB): enables, IDA PMID:21494619; enables, EXP PMID:24855650
- mmcO (Multicopper oxidase MmcO): enables, EXP PMID:23772064
- hupB: enables, IDA PMID:21698192

fibronectin binding (molecular function, GO:0001968)
- glnA1: enables, IPI with UniProtKB:P02751 PMID:17849409
- fbpB: enables, IDA PMID:16677310; enables, IPI with UniProtKB:P02751 PMID:17849409
- dnaK (Chaperone protein DnaK): enables, IPI with UniProtKB:P02751 PMID:17849409
- mpt51 (MPT51/MPB51 antigen): enables, IDA PMID:16677310
- erp (Exported repetitive protein): NOT enables, IDA PMID:16677310
- glcB: enables, IPI with UniProtKB:P02751 PMID:16677310

flavin adenine dinucleotide binding (molecular function, GO:0050660)
- hsaA: enables, IDA PMID:20448045
- Rv0688: enables, IDA PMID:15863094
- lpdC: enables, IDA PMID:11560483
- hsaB (Flavin-dependent monooxygenase, reductase subunit HsaB): enables, IDA PMID:20448045
- fprA: enables, IDA PMID:12071965
- ethA: enables, IDA PMID:11823459
- thyX: enables, IDA PMID:16139296; enables, IDA PMID:18493582
- mtr: enables, IDA PMID:10512639
- trxB: enables, IDA PMID:16301794
- lpdA: enables, IDA PMID:15456792

formylglycine-generating oxidase activity (molecular function, GO:0120147)
- Rv0712 (Formylglycine-generating enzyme): enables, IDA PMID:18390551; enables, ISS

four-way junction helicase activity (molecular function, GO:0009378)
- ruvA (Holliday junction branch migration complex subunit RuvA): enables, IDA PMID:19072585

fructose 1,6-bisphosphate 1-phosphatase activity (molecular function, GO:0042132)
- cysQ: enables, IDA PMID:16325768
- gpm2: enables, EXP PMID:26258286
- glpX (Fructose-1,6-bisphosphatase class 2): enables, IDA PMID:15470127; enables, EXP PMID:21451980

fructose-bisphosphate aldolase activity (molecular function, GO:0004332)
- fba (Fructose-bisphosphate aldolase): enables, IDA PMID:15294302

fumarate hydratase activity (molecular function, GO:0004333)
- fumC (Fumarate hydratase class II): enables, IDA PMID:27325754

galactosyltransferase activity (molecular function, GO:0008378)
- glfT1 (Galactofuranosyltransferase GlfT1): enables, IDA PMID:16952951

gamma-glutamyl hercynylcysteine sulfoxide synthase activity (molecular function, GO:0044875)
- egtB: enables, ISS

gated channel activity (molecular function, GO:0022836)
- mscL (Large-conductance mechanosensitive channel): enables, IDA PMID:9856938

geranylgeranyl diphosphate synthase activity (molecular function, GO:0004311)
- grcC1: enables, EXP PMID:23091471; enables, EXP PMID:30301210; enables, EXP PMID:32495977
- idsB (Geranylgeranyl diphosphate synthase): enables, EXP PMID:23091471

glucokinase activity (molecular function, GO:0004340)
- ppgK (Polyphosphate glucokinase): enables, IDA PMID:8617763

glucosamine-1-phosphate N-acetyltransferase activity (molecular function, GO:0019134)
- glmU: enables, IDA PMID:18573680; enables, IDA PMID:19121323; enables, IDA PMID:19237750

glucose-1-phosphate thymidylyltransferase activity (molecular function, GO:0008879)
- rmlA (Glucose-1-phosphate thymidylyltransferase): enables, IDA PMID:9084178; enables, EXP PMID:29076563; enables, EXP PMID:33868202

glucose-6-phosphate dehydrogenase (coenzyme F420) activity (molecular function, GO:0052749)
- fgd1: enables, EXP PMID:18434308

glucose-6-phosphate isomerase activity (molecular function, GO:0004347)
- pgi (Glucose-6-phosphate isomerase): enables, IDA PMID:16212940; enables, IDA PMID:17126561; enables, EXP PMID:20445242

glutamate racemase activity (molecular function, GO:0008881)
- murI: enables, IDA PMID:16262797; enables, IDA PMID:17020913; enables, IDA PMID:18757813

glutamate-cysteine ligase activity (molecular function, GO:0004357)
- egtA (Glutamate--cysteine ligase EgtA): enables, IDA PMID:16262797

glutamine synthetase activity (molecular function, GO:0004356)
- glnA1: enables, IDA PMID:15063805; enables, IDA PMID:16262797; enables, IMP PMID:12819079
- glnA2: enables, ISS
- glnA3 (GS catalytic domain-containing protein): enables, IDA PMID:16262797

glutathione binding (molecular function, GO:0043295)
- oppA (Oligopeptide-binding protein OppA): enables, IDA PMID:20808924

glutathione disulfide oxidoreductase activity (molecular function, GO:0015038)
- trxA: enables, IDA (has input S-nitrosoglutathione(1-)) PMID:19737561; enables, IDA (has input mycothiol) PMID:19737561

glyceraldehyde-3-phosphate dehydrogenase (NAD+) (phosphorylating) activity (molecular function, GO:0004365)
- gap: enables, IDA PMID:24161676

glycerol channel activity (molecular function, GO:0015254)
- PPE51: enables, IMP PMID:32139546

glycerol kinase activity (molecular function, GO:0004370)
- glpK (Glycerol kinase): enables, ISS

glycerol transmembrane transporter activity (molecular function, GO:0015168)
- PPE51: enables, IMP PMID:32139546

glycerophosphodiester phosphodiesterase activity (molecular function, GO:0008889)
- glpQ1 (Probable glycerophosphodiester phosphodiesterase 1): enables, ISS

glycerophospholipid phospholipase A1 activity (molecular function, GO:0008970)
- cut6: enables, IDA PMID:19169353

glycine hydroxymethyltransferase activity (molecular function, GO:0004372)
- glyA2 (Serine hydroxymethyltransferase 2): enables, IDA PMID:12913008
- glyA1 (Serine hydroxymethyltransferase 1): enables, IDA PMID:12913008

glycine-tRNA ligase activity (molecular function, GO:0004820)
- glyQS: enables, IDA PMID:17545306; enables, IDA PMID:17544401; enables, IDA PMID:19710017

glycolipid binding (molecular function, GO:0051861)
- lprG (Lipoarabinomannan carrier protein LprG): enables, IDA PMID:20694006

glycolipid transfer activity (molecular function, GO:0017089)
- Rv1410c: enables, TAS

glycosyltransferase activity (molecular function, GO:0016757)
- aftA: enables, IDA PMID:16595677
- glfT2: enables, IDA PMID:18055597
- glfT1: enables, IDA PMID:18248822

guanine phosphoribosyltransferase activity (molecular function, GO:0052657)
- hpt (Hypoxanthine-guanine phosphoribosyltransferase): enables, IDA PMID:19362594; enables, EXP PMID:25915781; enables, EXP PMID:28082125

guanosine-3',5'-bis(diphosphate) 3'-diphosphatase activity (molecular function, GO:0008893)
- relA: enables, IDA PMID:10375643; enables, IDA PMID:10995231

guanyl nucleotide binding (molecular function, GO:0019001)
- Rv1739c (Probable sulfate transporter Rv1739c): enables, IDA PMID:21190940

guanylate cyclase activity (molecular function, GO:0004383)
- Rv0386: enables, IDA PMID:15955067

halimadienyl-diphosphate synthase activity (molecular function, GO:0035439)
- Rv3377c (Type B diterpene cyclase): enables, IDA PMID:15719101; enables, IDA PMID:19574210; enables, IDA PMID:19618417

haloalkane dehalogenase activity (molecular function, GO:0018786)
- dhaA (Haloalkane dehalogenase 3): enables, IDA PMID:12676719

heme binding (molecular function, GO:0020037)
- cyp130 (Cytochrome P450 130): enables, IDA PMID:18089574
- katG: enables, IDA PMID:9006925; enables, IDA PMID:15231843
- cyp142: enables, IDA PMID:20843794
- cyp125: enables, IDA PMID:19846551
- glbO (Group 2 truncated hemoglobin GlbO): enables, IDA PMID:11796724; enables, IDA PMID:11900532; enables, IDA PMID:12719529
- devS: enables, IDA PMID:16213520; enables, IDA PMID:17371046; enables, IDA PMID:17609369
- dyp (Dye-decolorizing peroxidase): enables, IDA PMID:24855650
- dosT: enables, IDA PMID:17609369; enables, IDA PMID:17600145
- cyp121: enables, IDA PMID:12237220; enables, IDA PMID:18818197
- mhuD (Heme oxygenase (mycobilin-producing)): enables, IDA PMID:19917297
- cyp124: enables, IDA PMID:19933331; enables, IDA PMID:20843794
- cyp51 (Sterol 14alpha-demethylase): enables, IDA PMID:9756611
- Rv2216: enables, IDA PMID:20843794
- glbN (Group 1 truncated hemoglobin GlbN): enables, IDA PMID:10500158

heme oxygenase (decyclizing) activity (molecular function, GO:0004392)
- mhuD: enables, IDA PMID:19917297

heparin binding (molecular function, GO:0008201)
- hbhA (Heparin-binding hemagglutinin): enables, IDA PMID:9770536

hexosyltransferase activity (molecular function, GO:0016758)
- Rv3779 (Probable conserved transmembrane protein alanine and leucine rich): enables, IDA PMID:21030587
- Rv2957 (PGL/p-HBAD biosynthesis glycosyltransferase Rv2957): enables, IDA PMID:15292272
- gpgS (Glucosyl-3-phosphoglycerate synthase): enables, IDA PMID:18221489
- Rv2958c (PGL/p-HBAD biosynthesis glycosyltransferase Rv2958c): enables, IDA PMID:15292272
- wbbL (N-acetylglucosaminyl-diphospho-decaprenol L-rhamnosyltransferase): enables, IMP PMID:15294902; enables, IDA PMID:15294902
- Rv2962c (PGL/p-HBAD biosynthesis rhamnosyltransferase): enables, IDA PMID:15292272
- glgE (Alpha-1,4-glucan:maltose-1-phosphate maltosyltransferase): enables, IDA PMID:20305657

histidine phosphotransfer kinase activity (molecular function, GO:0009927)
- devS: enables, IDA PMID:15033981

histidinol dehydrogenase activity (molecular function, GO:0004399)
- hisD (Histidinol dehydrogenase): enables, EXP PMID:21672513

histidinol-phosphatase activity (molecular function, GO:0004401)
- hisN (Histidinol-phosphatase): enables, ISS PMID:16901339

histone H3 acetyltransferase activity (molecular function, GO:0010484)
- Rv3423.1: enables, IDA PMID:26476134

histone H3K79 trimethyltransferase activity (molecular function, GO:0140956)
- Rv2067c: enables, EXP PMID:38129415

histone binding (molecular function, GO:0042393)
- Rv3423.1: enables, IDA PMID:26476134

holo-[acyl-carrier-protein] synthase activity (molecular function, GO:0008897)
- pptT (4'-phosphopantetheinyl transferase PptT): enables, IDA PMID:9831524; enables, EXP PMID:16709676; enables, EXP PMID:28203522
- acpS (Holo-[acyl-carrier-protein] synthase): enables, EXP PMID:21697604

homoserine dehydrogenase activity (molecular function, GO:0004412)
- hom: enables, ISS

host cell extracellular matrix binding (molecular function, GO:0046810)
- glcB: enables, IDA PMID:16677310

host cell surface binding (molecular function, GO:0046812)
- Rv1510 (Uncharacterized protein Rv1510): enables, IDA PMID:15907793
- esxA (6 kDa early secretory antigenic target): enables, IDA PMID:15973432
- Rv2536 (Probable conserved transmembrane protein): enables, IDA PMID:16131654
- esxB (ESAT-6-like protein EsxB): enables, IDA PMID:15973432
- Rv2004c (Uncharacterized protein Rv2004c): enables, IDA PMID:16199660

host cell surface receptor binding (molecular function, GO:0046789)
- lpqH (Lipoprotein LpqH): enables, IPI with UniProtKB:P22897 PMID:11222859
- PE_PGRS33 (PE-PGRS family protein PE_PGRS33): enables, IPI with UniProtKB:O60603 PMID:17095513

hydrolase activity, acting on carbon-carbon bonds, in ketonic substances (molecular function, GO:0016823)
- hsaD (4,5:9,10-diseco-3-hydroxy-5,9,17-trioxoandrosta-1(10),2-diene-4-oate hydrolase): enables, IDA PMID:17264217; enables, IDA PMID:19875455

hydrolase activity, acting on carbon-nitrogen (but not peptide) bonds (molecular function, GO:0016810)
- mca (Mycothiol S-conjugate amidase): enables, IDA PMID:14556638

hydrolase activity, acting on carbon-nitrogen (but not peptide) bonds, in linear amides (molecular function, GO:0016811)
- mshB (1D-myo-inositol 2-acetamido-2-deoxy-alpha-D-glucopyranoside deacetylase): enables, IDA PMID:11092856; enables, IDA PMID:16630724
- mca: enables, IDA PMID:10978158
- dop: enables, IDA PMID:20798673; enables, IDA PMID:19448618

hydrolase activity, acting on ester bonds (molecular function, GO:0016788)
- cut4: enables, IDA PMID:19225166

hydrolase activity, hydrolyzing N-glycosyl compounds (molecular function, GO:0016799)
- log: enables, IDA PMID:25728768

hydroxymethyl-, formyl- and related transferase activity (molecular function, GO:0016742)
- Rv3404c (dTDP-4-amino-4,6-dideoxyglucose formyltransferase): enables, IDA PMID:28665588

hypoxanthine phosphoribosyltransferase activity (molecular function, GO:0004422)
- hpt: enables, IDA PMID:19362594; enables, EXP PMID:25915781

identical protein binding (molecular function, GO:0042802)
- rsfS (Ribosomal silencing factor RsfS): enables, IPI with UniProtKB:O86327 PMID:26299947
- fadA5: enables, IPI with UniProtKB:I6XHI4 PMID:25482540
- Rv2140c (UPF0098 protein Rv2140c): enables, IPI with UniProtKB:P9WFN1 PMID:23907008
- mpa: enables, IPI with UniProtKB:P9WQN5 PMID:19836337; enables, IPI with UniProtKB:P9WQN5 PMID:20953180
- kasA: enables, IPI with UniProtKB:P9WQD9 PMID:19604480
- hbhA: enables, IPI with UniProtKB:P9WIP9 PMID:18441065; enables, IPI with UniProtKB:P9WIP9 PMID:21398546
- accD5: enables, IPI with UniProtKB:P9WQH7 PMID:16492739; enables, IPI with UniProtKB:P9WQH7 PMID:17157300
- mscL: enables, IPI with UniProtKB:P9WJN5 PMID:19701184; enables, IPI with UniProtKB:P9WJN5 PMID:24899312
- pknG (Serine/threonine-protein kinase PknG): enables, IPI with UniProtKB:P9WI73 PMID:17616581; enables, IPI with UniProtKB:P9WI73 PMID:25960409
- Rv1364c: enables, IPI with UniProtKB:P9WLZ7 PMID:16263329; enables, IPI with UniProtKB:P9WLZ7 PMID:21220116
- prrB: enables, IPI with UniProtKB:P9WGK7 PMID:16472747
- fas (Ketosynthase family 3 (KS3) domain-containing protein): enables, IPI with UniProtKB:P95029 PMID:23746808
- nadE: enables, IPI with UniProtKB:P9WJJ3 PMID:19270703
- garA (Glycogen accumulation regulator GarA): enables, IPI with UniProtKB:P9WJA9 PMID:19114043; enables, IPI with UniProtKB:P9WJA9 PMID:19318624
- Rv2067c: enables, IDA PMID:38129415
- sugC: enables, IDA PMID:32092417
- nrdB (R2-like ligand binding oxidase): enables, IPI with UniProtKB:P9WH69 PMID:19321420
- Rv2506 (HTH tetR-type domain-containing protein): enables, IPI with UniProtKB:O06169 PMID:22805491
- pknK (Serine/threonine-protein kinase PknK): enables, IPI with UniProtKB:P9WI65 PMID:22661693
- RVBD_2179c (3'-5' exoribonuclease Rv2179c): enables, IPI with UniProtKB:P9WJ73 PMID:24704253
- espR: enables, IPI with UniProtKB:P9WJB7 PMID:21795602
- pks12 (Mycoketide-CoA synthase): enables, IPI with UniProtKB:I6XD69 PMID:18613748
- dnaN (Beta sliding clamp): enables, IPI with UniProtKB:P9WNU1 PMID:20139184; enables, IPI with UniProtKB:P9WNU1 PMID:26045430
- gpmA (2,3-bisphosphoglycerate-dependent phosphoglycerate mutase): enables, IDA PMID:15735341
- pknB (Serine/threonine-protein kinase PknB): enables, IPI with UniProtKB:P9WI81 PMID:19008858; enables, IPI with UniProtKB:P9WI81 PMID:21134645; enables, IPI with UniProtKB:P9WI81 PMID:22000520
- espB (ESX-1 secretion-associated protein EspB): enables, IPI with UniProtKB:P9WJD9 PMID:25684576
- eis: enables, IPI with UniProtKB:P9WFK7 PMID:21628583

imidazoleglycerol-phosphate dehydratase activity (molecular function, GO:0004424)
- hisB (Imidazoleglycerol-phosphate dehydratase): enables, EXP PMID:24311587

indole-3-glycerol-phosphate synthase activity (molecular function, GO:0004425)
- trpC (Indole-3-glycerol phosphate synthase): enables, IDA PMID:16487066; enables, IDA PMID:19364491

initiation-specific glycolipid 1,6-alpha-mannosyltransferase activity (molecular function, GO:0033164)
- pimB (GDP-mannose-dependent alpha-(1-6)-phosphatidylinositol monomannoside mannosyltransferase): enables, IDA PMID:19395496

initiator methionyl aminopeptidase activity (molecular function, GO:0004239)
- map: enables, IDA PMID:20038112
- map-1 (Methionine aminopeptidase 1): enables, IDA PMID:20363127

inorganic diphosphate phosphatase activity (molecular function, GO:0004427)
- ppa (Inorganic pyrophosphatase): enables, IDA PMID:16239227; enables, EXP PMID:26296329

inositol monophosphate 1-phosphatase activity (molecular function, GO:0008934)
- suhB (Inositol-1-monophosphatase SuhB): enables, IDA PMID:11914086
- cysQ: enables, IDA PMID:16325768
- hisN: enables, TAS

inositol-3-phosphate synthase activity (molecular function, GO:0004512)
- ino1 (Inositol-3-phosphate synthase): enables, IMP PMID:10448034; enables, ISS
